Organism: Rattus norvegicus
Source: miEAA, GO Annotations indirect mature

microRNAs (15):
- rno-let-7a-5p
- rno-let-7d-3p
- rno-let-7d-5p
- rno-let-7e-5p
- rno-miR-1-3p
- rno-miR-133b-5p
- rno-miR-138-5p
- rno-miR-140-5p
- rno-miR-17-5p
- rno-miR-200a-3p
- rno-miR-29b-1-5p
- rno-miR-34a-5p
- rno-miR-494-3p
- rno-miR-93-5p
- rno-miR-9a-5p

microRNA set: negative regulation of DNA binding (GO:0043392)
